GO term: eye pigmentation
Species: Gallus gallus
Database: Gene Ontology annotations
Description: Establishment of a pattern of pigment in the eye of an organism.
Identifier: GO:0048069
Parent terms: is a developmental pigmentation
Aspect: biological process
Evidence codes: IEA electronic annotation

Genes annotated directly: involved in, IEA (7):
- TYR (tyrosinase)
- BLOC1S6 (biogenesis of lysosomal organelles complex 1 subunit 6)
- TYRP1 (tyrosinase related protein 1)
- ATP6AP2 (ATPase H+ transporting accessory protein 2)
- HPS3 (HPS3, biogenesis of lysosomal organelles complex 2 subunit 1)
- RAB38 (RAB38, member RAS oncogene family)
- DCT (dopachrome tautomerase)
